Set: TAOK3
Species: Homo sapiens
Database: Harmonizome dataset Pathway Commons Protein-Protein Interactions
Description: TAO kinase 3.  (NCBI Entrez Gene Database, 51347)
Link: http://www.ncbi.nlm.nih.gov/gene/51347
Set type: interacting protein
Association: protein-protein associations from low-throughput or high-throughput protein-protein interaction data
Measurement: association by data aggregation

Genes (629):
NEK11, VPS37B, DYNLRB1, ACVR1B, NTRK1, ITPK1, CDIPT, CCNH, DCTPP1, ARFRP1, WASH2P, VPS52, RAB5B, DGKQ, PDHA1, FGFR1, STK38, TGFBRAP1, PRKD2, ARHGEF10L, CLPB, SRRM2, CSNK1D, SNAP29, KLC2,
EPHB2, SRC, PIK3R4, BRD3, ARCN1, CDC42, GAK, COPE, PLA2G4A, SH3GLB1, EPHB1, VAPA, ZFPL1, DCTN2, EXOC7, STX7, MLLT1, ADRM1, CLCN7, PLEKHA1, MAPK1, USO1, BAIAP2, TRAPPC3, MOSPD2,
FGD3, ROCK1, CSNK1G3, SDF4, RHEB, VASP, ATP6V1C2, FGD4, C2CD5, ILK, PPM1B, MTOR, SNF8, TBC1D10B, NCAPG, RAP1GDS1, ALPK3, VPS11, DYNLL1, MAPK3, URGCP, HOOK2, SEC22B, EXOC1, CIB1,
TGFBR1, PDS5A, TRIM28, AZI2, APPL2, ARL6IP1, RALA, RAB35, PRKAA1, MAP3K3, SCFD2, YKT6, CLK1, ADK, SNX3, AP3S1, G3BP1, UBC, COG4, HIP1R, ABL1, COPB1, ANKFY1, RAB1B, FLII,
PICK1, PPP2R2A, SIK2, HTT, PKMYT1, HSP90AB1, WDFY1, ARFGEF2, GSK3A, OXSR1, ANAPC7, FERMT1, MAP3K2, DYNC1I2, TAP1, SEC61B, ARAP3, DYNC1LI2, MAP1S, USP9X, PDE4A, AP2A2, UNC93B1, LIMK1, NF2,
AP3D1, CALM1, PITPNA, TRAPPC5, PRKCQ, BMP2K, DOK2, NUDC, SLK, ECSIT, STAM, HNF4A, ATP6V0C, ATP6V1H, RANGAP1, VPS33B, INPPL1, SNX5, ZWILCH, ONECUT1, SNX2, ADAM28, ABL2, GBA1, ADCK1,
FIG4, ANXA2, ACTN4, CSNK2B, RPS6KA4, GOLIM4, USE1, GRAMD1A, SNX1, BNIP1, EHD1, COG3, PRKAB1, YIF1A, TMEM94, AURKB, KLC4, ERLIN2, EPB41L2, SSB, MON2, REPS1, SNX7, KNTC1, CALR,
STX17, PKN3, HIP1, VPS35, VPS45, AP3M1, BLOC1S1, TJP2, NSF, RHOA, LAMP2, OSBPL8, ERN1, STK39, CPLX1, ATF2, EXOC4, VPS16, STOML2, PPT1, PRKAB2, ERBIN, SNX14, PSAP, KIF5B,
CSNK2A2, SEC16A, RHOG, ATP5F1A, EXOC3, SELENBP1, SNX8, LRRK2, MAP3K4, ATG3, MARK2, RPS6KA3, CISD2, NAAA, EHD4, BCAP31, CAMK2B, PTP4A1, RAB5A, EPB41L5, NEDD1, SCAMP1, RAB20, ATM, CDK13,
SACM1L, ARL5A, RAC1, EIF3J, PPP2R1B, TAP2, DYRK1A, VAPB, TUBA1B, GFPT1, RAB18, AP3B1, EPHB4, CHMP6, ACAP2, DOP1B, DNM1L, VPS29, STAT1, BLOC1S2, HGS, RIN1, AP1S1, ZW10, SEC61A1,
ATP6V1E1, ARHGAP8, MYO6, CHEK1, SNTB2, RBX1, SEPTIN10, TNIK, FNBP1L, HNRNPU, DDR1, PLEK2, MAP3K11, NCK2, RRAS, STXBP2, IRF9, OSBPL11, SEPTIN8, VPS25, STX18, SKP1, ARL15, RAB13, AAK1,
SEC61G, NEK6, VTA1, BMPR1A, TBKBP1, RHOT1, SMAD4, SLC30A9, RPS6KA1, CAMK2D, SEL1L, RRAS2, STX4, ATP6V1D, RAB3GAP2, NRAS, TELO2, RAB2A, KHDRBS1, GTPBP1, STAT6, AP2M1, CDC42BPB, SNX6, VPS36,
WASHC5, RAB8A, WDFY3, SH3GLB2, RAB1A, MAP4K2, SYNJ2BP, DCK, FRYL, ARHGAP18, RSU1, GAPVD1, RAB21, RUFY1, DUSP3, XPO4, GOSR1, ARF6, TBC1D4, PTPN9, ARHGEF2, PTPN1, ARL2, COPB2, XPOT,
PKN1, SCAMP3, LIMK2, ERGIC1, SH3GL2, CDC23, GOLGA7, BTK, SNX12, AHRR, BIN1, VAC14, ALDOA, PRKAG1, PRKCA, GNAQ, PIK3R1, SCYL1, PRKDC, VPS28, ARHGEF26, MELK, MAP2K2, EXOC5, CLTA,
PTK2B, LRBA, SEPTIN9, VPS39, PDZD8, ATAD3B, MAPK9, SMAD2, SNX15, SEPTIN7, PDS5B, TBC1D9B, PITPNM1, MAP2K6, EXOC2, STK16, ARL8B, CAMK2G, SCAMP4, TRAF2, MYOF, MAPK14, EIF2AK1, TNK2, STEAP3,
TTI1, EGFR, SNAPIN, TLN1, LSM14A, RANBP1, SMC3, NF1, AURKA, PGAM5, SH2D3A, MVB12A, NAGLU, TBC1D17, SHD, DOK1, ANAPC5, GNA11, PHLDA2, MAPK8, HRNR, OSBP, NEU1, TMED1, MAPK13,
CDK9, NQO2, TEC, SEPTIN11, STXBP3, GDI2, CSK, STX3, MAP4K5, KIF11, LSG1, CAD, SNX27, MAD2L1, PRKAR2A, HOOK1, SEC31A, TNK1, SNX4, ARHGEF1, CDK5, TMX1, RMND1, MNAT1, RIPK2,
MAP2K4, CLN5, RIC8A, CSNK1A1, CDK12, RHOT2, TTN, CAB39, DOCK1, HLA-B, SYK, ATP6V1B2, NRF1, ERGIC2, PLK4, JAK1, VPS26A, COG5, MARK3, GPRC5A, AP2B1, GM2A, PAK4, HCK, STX5,
PDCD4, HAUS1, PSEN1, BLOC1S4, FYN, RAB43, SIK3, CDK1, GOPC, ERBB3, WLS, CDK11A, MVP, CDK7, SEPTIN2, JAK2, PIP4K2C, TESK2, XPO7, EXPH5, WASHC4, DIAPH1, ANP32A, COQ8A, TRAPPC4,
ARAF, TTC19, AP2A1, EIF2AK4, HAUS3, GOLT1B, BRAF, PDPK1, CTSA, STARD7, KLC1, STX12, ACVR2B, MARK1, SPC25, PCTP, VPS18, RABL2A, CSNK1E, EPHA7, RINT1, PMF1, GBF1, COPZ1, RHOF,
MARK4, TANK, PCYOX1, MCM2, TBK1, EXOC6, RAP2B, PTK2, ARHGAP1, HIPK1, PTPN6, SNX13, VAMP3, TM9SF1, MAPKAPK2, CDC42BPG, PLIN3, GALC, GRTP1, PTPN18, TSG101, SCAMP2, HAX1, ANXA9, MOB1B,
AFF4, SHC1, NAPA, RAB7A, RB1, GOSR2, RAP1A, CKAP5, SNX17, MAPK6, TNFRSF14, CAMKK2, ANXA6, MAPK10, GSK3B, TYK2, SIGMAR1, SMC1A, LYN, RAB9A, GOLPH3L, SMC4, RAB25, CLASP2, CASK,
AGK, HSP90AA1, SNX9, LAMP1, ELMO3, TAGLN2, EXOC8, LEMD3, PACSIN2, CSNK2A1, ARHGAP17, SNAP23, PPP1CA, OSBPL3, RPS6KA5, SGK3, GADD45GIP1, BCR, ACTB, LANCL1, NEK9, LAMTOR3, BRD4, ACVR1, ACOX3,
ATR, ATP6V1A, SCARB2, STAT5B, NCSTN, RALB, STAT5A, TBC1D1, PRKCB, CUX1, CDK2, ATF7, VPS51, NKIRAS2, TXLNA, GOLPH3, DTNBP1, STAT3, NIBAN2, NAPG, ACSF2, TSC1, TUBGCP2, PHLDA3, FER,
SFT2D2, ABR, KIT, LIN7C, VRK1, SH3BP1, ABI1, WEE1, ARFGEF1, ATP5F1C, TAOK1, SACK1A, ULK3, YES1, MAP2K3, RPS6KA2, NLK, ATP5F1B, SPEG, CHP1, PLEKHF2, VPS33A, PRKCD, TBC1D15, DOCK5,
TNFAIP8, IST1, CDC42SE2, DYNC1LI1
